Organism: Caenorhabditis elegans
Source: Alliance of Genome Resources disease annotations
Evidence codes: IEA electronic annotation

Associated genes (1):
- cha-1 (Choline O-acetyltransferase): implicated via orthology, IEA based on CHAT (Hsa), Chat (Mmu); IEA based on CHAT (Hsa)

Disease: congenital myasthenic syndrome 6
A congenital myasthenic syndrome characterized by autosomal recessive inheritance of a presynaptic defect resulting in onset of muscle weakeness in infancy or early childhood and a tendency to have sudden apneic episodes that has material basis in homozygous or compound heterozygous mutation in the CHAT gene on chromosome 10q.
Identifier: DOID:0110671
Synonyms: CHAT-related condition; CMS1A2; CMS6; CMSEA; CMS Ia2; congenital myasthenic syndrome 6, presynaptic
Parent terms: is a autosomal recessive disease; is a congenital myasthenic syndrome; is a myasthenia gravis; is a Apnea
